Organism: Homo sapiens
Source: Enrichr library Rare Diseases GeneRIF Gene Lists
Set type: genes associated with a disease
Resource: https://www.ncbi.nlm.nih.gov/gene/about-generif

Genes (23):
- SLC6A5 (solute carrier family 6 member 5)
- PREPL (prolyl endopeptidase like)
- TALDO1 (transaldolase 1)
- SLC7A10 (solute carrier family 7 member 10)
- SLC5A2 (solute carrier family 5 member 2)
- CLTRN (collectrin, amino acid transport regulator)
- SLC3A1 (solute carrier family 3 member 1)
- SLC9A7 (solute carrier family 9 member A7)
- SLC6A19 (solute carrier family 6 member 19)
- SLC1A4 (solute carrier family 1 member 4)
- SLC1A5 (solute carrier family 1 member 5)
- HSP90AA1 (heat shock protein 90 alpha family class A member 1)
- SLC7A7 (solute carrier family 7 member 7)
- CAMKMT (calmodulin-lysine N-methyltransferase)
- SLC1A1 (solute carrier family 1 member 1)
- SLC7A8 (solute carrier family 7 member 8)
- ABCB6 (ATP binding cassette subfamily B member 6 (LAN blood group))
- CALM1 (calmodulin 1)
- SLC7A9 (solute carrier family 7 member 9)
- SLC6A9 (solute carrier family 6 member 9)
- BCS1L (BCS1 ubiquinol-cytochrome c reductase complex chaperone)
- ACE2 (angiotensin converting enzyme 2)
- SLC3A2 (solute carrier family 3 member 2)

Gene list: Inborn renal aminoaciduria
